# aspartyl-tRNA aminoacylation

Organism: Candidozyma auris
Source: Gene Ontology annotations
Aspect: biological process
Evidence codes: IEA electronic annotation

The process of coupling aspartate to aspartyl-tRNA, catalyzed by aspartyl-tRNA synthetase. The aspartyl-tRNA synthetase is a class-II synthetase. The activated amino acid is transferred to the 3'-OH group of an aspartic acid accetping tRNA.

Genes annotated directly (1):
- CJI97_005076: acts upstream of or within, IEA

Identifier: GO:0006422
Parent terms: is a tRNA aminoacylation for protein translation
